# MSL complex

Organism: Drosophila melanogaster
Source: Gene Ontology annotations
Aspect: cellular component
Evidence codes: IBA biological aspect of ancestor; IDA direct assay; IEA electronic annotation; IMP mutant phenotype; NAS non-traceable author statement

A histone acetyltransferase complex that catalyzes the acetylation of a histone H4 lysine residue at position 16. In human, it contains the catalytic subunit MOF, and MSL1, MSL2 and MSL3.

Genes annotated directly (9):
- mof (males absent on the first): part of, IDA PMID:10679323; IDA PMID:21062452; IDA PMID:23084835; NAS PMID:34943924; 1 more
- lncRNA:roX2 (long non-coding RNA on the X 2): part of, IDA PMID:10679323; IDA PMID:23084835; IDA PMID:30532158
- msl-3 (male-specific lethal 3): part of, IDA PMID:10679323; IDA PMID:23084835; IMP PMID:23873939; NAS PMID:34943924; 4 more
- CG12316 (uncharacterized protein): part of, IEA
- msl-2 (male-specific lethal 2): part of, IDA PMID:10679323; IDA PMID:23084835; IMP PMID:23873939; IMP PMID:31320325; 5 more
- CG1894 (uncharacterized protein): part of, IBA
- mle (maleless): part of, IDA PMID:10679323; IDA PMID:23084835; NAS PMID:34943924; IDA PMID:38189885; 1 more
- msl-1 (male-specific lethal 1): part of, IDA PMID:10445033; IDA PMID:10679323; IDA PMID:23084835; IMP PMID:31320325; 5 more
- lncRNA:roX1 (long non-coding RNA on the X 1): part of, IDA PMID:10445033; IDA PMID:10679323; IDA PMID:30532158; IDA PMID:38189885

Identifier: GO:0072487
Parent terms: is a H4 histone acetyltransferase complex
